Gene list: MP:0000784 forebrain hypoplasia
Species: Mus musculus
Database: Enrichr library MGI Mammalian Phenotype 2017
Set type: genes associated with a phenotype

Genes (19):
Lrp6 Axin1 Ctnnb1 Phgdh Mtor Lias Setd2 Tulp3 Arid1a Hspa5 Mboat7 Hsd17b7 Nr2e1 Otx2 Lhx2 Cycs Ccnf Pign Erf
